POLR2A
Homo sapiens, Harmonizome dataset NURSA Protein-Protein Interactions

polymerase (RNA) II (DNA directed) polypeptide A, 220kDa. This gene encodes the largest subunit of RNA polymerase II, the polymerase responsible for synthesizing messenger RNA in eukaryotes. The product of this gene contains a carboxy terminal domain composed of heptapeptide repeats that are essential for polymerase activity. These repeats contain serine and threonine residues that are phosphorylated in actively transcribing RNA polymerase. In addition, this subunit, in combination with several other polymerase subunits, forms the DNA binding domain of the polymerase, a groove in which the DNA template is transcribed into RNA. [provided by RefSeq, Jul 2008] (NCBI Entrez Gene Database, 5430)

Link: http://www.ncbi.nlm.nih.gov/gene/5430
Set type: interacting protein
Association: protein-protein associations by co-occurrence of proteins in complexes recovered using IP-MS
Measurement: protein complex by immuno-precipitation followed by mass spectrometry

Genes (3):
- POLR2B (RNA polymerase II subunit B)
- BPTF (bromodomain PHD finger transcription factor)
- RECQL5 (RecQ like helicase 5)
